Organism: Mus musculus
Source: Alliance of Genome Resources disease annotations
Evidence codes: IEA electronic annotation

Associated genes (1):
- Tbxas1 (thromboxane A synthase 1, platelet): implicated via orthology, IEA based on TBXAS1 (Hsa)

Disease: Ghosal hematodiaphyseal syndrome
A syndrome characterized by increased bone density with predominant diaphyseal involvement and aregenerative corticosteroid-sensitive anemia that has material basis in homozygous or compound heterozygous mutation in TBXAS1 on chromosome 7q34.
Identifier: DOID:0112251
Synonyms: diaphyseal dysplasia-anemia syndrome; GHDD; Ghosal Hematodiaphyseal Dysplasia; Ghosal Syndrome; TBXAS1-RELATED CONDITION
Parent terms: is a autosomal recessive disease; is a syndrome; is a osteochondrodysplasia; is a Refractory Anemia
